apoptotic nuclear changes
Homo sapiens, Harmonizome dataset GO Biological Process Annotations 2023

Alterations undergone by nuclei at the molecular and morphological level as part of the execution phase of apoptosis. (Gene Ontology, GO_0030262)

Link: http://amigo.geneontology.org/amigo/term/GO_0030262
Set type: biological process
Association: gene-biological process associations from curated gene annotations
Measurement: association by literature curation

Genes (17):
ACVR1C, ACIN1, ERN2, DNASE2B, CECR2, EXOG, DFFB, GPER1, TOP2A, DEDD2, DICER1, DNASE2, ENDOG, CDK5RAP3, FOXL2, BLCAP, DNASE1L3
